# Pseudohypoparathyroidism, Type Ia

Organism: Homo sapiens
Source: DisGeNET, all sources
Class: Disease or Syndrome

Score 0.3 or more (1):
- GNAS (GNAS complex locus)

Score 0.1 to 0.3 (2):
- PTH (parathyroid hormone)
- COASY (Coenzyme A synthase)

Score below 0.1, mostly text-mined (27):
- ASAH1 (N-acylsphingosine amidohydrolase 1)
- SOX3 (SRY-box transcription factor 3)
- PHPT1 (phosphohistidine phosphatase 1)
- GHRH (growth hormone releasing hormone)
- GH1 (growth hormone 1)
- STX16 (syntaxin 16)
- HDAC4 (histone deacetylase 4)
- HCAR3 (hydroxycarboxylic acid receptor 3)
- APRT (adenine phosphoribosyltransferase)
- CALCA (calcitonin related polypeptide alpha)
- CFTR (CF transmembrane conductance regulator)
- GPC1 (glypican 1)
- GPR35 (G protein-coupled receptor 35)
- LEP (leptin)
- MC4R (melanocortin 4 receptor)
- MFAP1 (microfibril associated protein 1)
- PDE4D (phosphodiesterase 4D)
- POMC (proopiomelanocortin)
- PRKAR1A (protein kinase cAMP-dependent type I regulatory subunit alpha)
- PTHLH (parathyroid hormone like hormone)
- BRD2 (bromodomain containing 2)
- TNF (tumor necrosis factor)
- VIP (vasoactive intestinal peptide)
- STK25 (serine/threonine kinase 25)
- MTG1 (mitochondrial ribosome associated GTPase 1)
- GNAS-AS1 (GNAS antisense RNA 1)
- NF1P1 (neurofibromin 1 pseudogene 1)

UMLS: C3494506
